Organism: Homo sapiens
Source: Gene Ontology annotations
Aspect: molecular function
Evidence codes: IBA biological aspect of ancestor; IEA electronic annotation; ISS sequence or structural similarity; TAS traceable author statement

Genes annotated directly (1):
- COX15 (cytochrome c oxidase assembly factor COX15): enables, TAS; IEA; ISS; IBA

GO term: heme A synthase activity
Catalysis of the reaction: Fe(II)-heme o + 2 acceptor + H2O = Fe(II)-heme a + 2 acceptor-H2. The conversion of heme o to heme a occcurs by two successive hydroxylations of the methyl group at C8 using water as the oxygen source. The first hydroxylation forms heme i, the second hydroxylation results in an unstable dihydroxymethyl group, which spontaneously dehydrates, resulting in the formyl group of heme A.
Identifier: GO:0120547
Parent terms: is a oxidoreductase activity, acting on CH or CH2 groups
